GO term: PTW/PP1 phosphatase complex
Species: Bos taurus
Database: Gene Ontology annotations
Description: A protein serine/threonine phosphatase complex that contains a catalytic subunit (PPP1CA, PPP1CB or PPP1CC) and the regulatory subunits PPP1R10 (PNUTS), TOX4 and WDR82, and plays a role in the control of chromatin structure and cell cycle progression during the transition from mitosis into interphase.
Identifier: GO:0072357
Parent terms: is a protein phosphatase type 1 complex
Aspect: cellular component
Evidence codes: IBA biological aspect of ancestor; IEA electronic annotation; ISS sequence or structural similarity

Genes annotated directly (6):
- PPP1R12A (protein phosphatase 1 regulatory subunit 12A): part of, IEA
- PPP1R10 (protein phosphatase 1 regulatory subunit 10): part of, IBA; IEA
- TOX4 (TOX high mobility group box family member 4): part of, IEA; ISS
- PPP1CA (protein phosphatase 1 catalytic subunit alpha): part of, ISS; IEA
- PPP1CC (protein phosphatase 1 catalytic subunit gamma): part of, ISS
- PPP1CB (protein phosphatase 1 catalytic subunit beta): part of, ISS
